Gene list: PMC1557825__F4
Species: Homo sapiens
Database: Harmonizome dataset PFOCR Pathway Figure Associations 2024
Description: Ordering and correlation network diagrams for the significant pathways (Pathway Figure Optical Character Recognition, )
Study: PMC1557825
Link: https://pfocr.wikipathways.org/figures/PMC1557825__F4.html
Set type: pathway
Association: protein-pathway associations extracted from figures in published literature
Measurement: association by literature curation

Genes (29):
TBXA2R ALDH3A2 PTGS2 CYP27B1 PTGER3 CYP2J2 ALDH1B1 PTGES PTGER1 EPHX1 PTGFR NSDHL CYP26A1 ALDH1A2 PTGER2 PLCB1 ALDH7A1 ALDH9A1 PTGER4 EPHX2 PTGIS ALDH2 AKR1B10 PTGS1 PLA2G4A
CYP24A1 PTGIR ALDH1A1 TBXAS1
